Organism: Caenorhabditis elegans
Source: WormEnrichr library Coexpression Predicted GO Biological Process 2018
Set type: genes predicted for the term from their co-expression with genes already linked to it

Genes (167):
drp-1, plk-2, ari-1.4, ima-1, mex-6, mei-1, ran-3, T19H12.2, F44B9.8, F40F8.11, fem-3, spn-4, pzf-1, act-2, pbs-1, nos-1, cpg-1, usip-1, gld-3, fem-2, cdc-7, pak-2, asb-1, meg-3, him-3,
npp-22, daf-18, vps-39, K12D12.5, exo-3, rad-51, rpn-8, puf-5, ufd-3, F56F11.4, pfn-1, zipt-7.1, ima-2, dvc-1, eif-2A, pbs-7, hpr-17, zwl-1, chin-1, pbs-3, nish-1, puf-6, srdf-3, dscc-1, pgap-1,
htp-2, vps-26, tdpt-1, pup-2, rpn-1, inx-14, mex-5, mex-1, app-1, hrpk-1, gpd-1, plk-1, rpn-9, pas-1, ntl-2.2, pbs-4, meg-2, pcn-1, lin-54, cyb-2.1, mom-2, cdc-25.1, mdt-8, T09F3.2, mel-26,
czw-1, dhhc-6, ccnk-1, puf-3, hop-1, pgm-3, sqv-7, rpt-4, bath-42, cpb-3, erl-1, sun-1, marc-3, zif-1, wee-1.3, rpt-3, ubc-9, ptr-2, pbs-5, gtf-2H3, oma-2, ooc-3, abi-1, asfl-1, gla-3,
snpc-1.2, pbs-2, tsp-12, gna-2, sip-1, npp-19, mre-11, nse-1, cpna-3, F52B5.2, zipt-2.4, C04B4.2, meg-1, edc-3, pos-1, mei-2, cyp-31A3, bath-41, cdc-48.1, rnp-8, meg-4, aos-1, cas-2, cutc-1, daz-1,
samp-1, his-74, ifet-1, swah-1, acl-3, tbc-2, mes-1, nasp-2, pie-1, rpn-11, rpt-5, rpt-1, cgh-1, rbg-3, inx-22, pas-2, cdk-1, pbs-6, ced-2, ran-1, tbg-1, gpd-4, tbp-1, pgs-1, gtf-2H2C,
par-5, rga-3, metl-1, atx-3, fsn-1, zipt-11, cyb-2.2, rpn-7, rpn-5, rpt-2, zyg-11, hxk-1, spr-2, rcor-1, sucl-2, air-1, nse-4

Gene set: modification-dependent protein catabolic process (GO:0019941)
